The Oncogenic Action of Fumarate
Homo sapiens, PathWhiz, Enrichment Map gene sets

Identifier: PW002363

Genes (27):
- ACO1 (aconitase 1)
- ACO2 (aconitase 2)
- CS (citrate synthase)
- DHTKD1 (dehydrogenase E1 and transketolase domain containing 1)
- DLAT (dihydrolipoamide S-acetyltransferase)
- DLD (dihydrolipoamide dehydrogenase)
- DLST (dihydrolipoamide S-succinyltransferase)
- EGLN1 (egl-9 family hypoxia inducible factor 1)
- EGLN2 (egl-9 family hypoxia inducible factor 2)
- EGLN3 (egl-9 family hypoxia inducible factor 3)
- FH (fumarate hydratase)
- IDH1 (isocitrate dehydrogenase (NADP(+)) 1)
- IDH2 (isocitrate dehydrogenase (NADP(+)) 2)
- IDH3A (isocitrate dehydrogenase (NAD(+)) 3 catalytic subunit alpha)
- IDH3B (isocitrate dehydrogenase (NAD(+)) 3 non-catalytic subunit beta)
- IDH3G (isocitrate dehydrogenase (NAD(+)) 3 non-catalytic subunit gamma)
- MPC1 (mitochondrial pyruvate carrier 1)
- PC (pyruvate carboxylase)
- PDHA1 (pyruvate dehydrogenase E1 subunit alpha 1)
- PDHB (pyruvate dehydrogenase E1 subunit beta)
- SDHA (succinate dehydrogenase complex flavoprotein subunit A)
- SDHB (succinate dehydrogenase complex iron sulfur subunit B)
- SDHC (succinate dehydrogenase complex subunit C)
- SDHD (succinate dehydrogenase complex subunit D)
- SLC25A10 (solute carrier family 25 member 10)
- SUCLG1 (succinate-CoA ligase GDP/ADP-forming subunit alpha)
- SUCLG2 (succinate-CoA ligase GDP-forming subunit beta)
